# doxepin pharmacokinetics pathway

Organism: Rattus norvegicus
Source: Rat Genome Database Pathway Ontology annotations
Evidence codes: ISO sequence orthology

The pathway of processing - absorption, distribution, metabolism or elimination - of doxepin. Genetic variations can result in changes in the availability of the drug.

Genes annotated directly: ISO from SMPDB (4):
Cyp2c6, Cyp1a2, Cyp2d4, Cyp3a2

Identifier: PW:0002311
Parent terms: is a doxepin drug pathway
